Organism: Homo sapiens
Source: SynGO

Annotated genes (1):
- MYO5B (myosin VB): PMID 18984164 (cultneuron, confocal, overexpression)

Synaptic term: synaptic vesicle recycling via endosome
GO term: GO:0099090
